GPR107 (Homo sapiens): relations recorded in curated interaction databases

GPR107 interacts with AGK (BioGRID) [PMID 33961781]; ARFRP1 (BioGRID) [PMID 35271311]; ARL11 (BioGRID) [PMID 33961781]; ATP2A3 (BioGRID) [PMID 33961781]; B3GALT4 (BioGRID) [PMID 33961781]; B3GAT1 (BioGRID) [PMID 34079125]; B4GAT1 (BioGRID) [PMID 33961781]; BIRC2 (IntAct/BioGRID) [PMID 28514442, 33961781]; BTNL2 (BioGRID) [PMID 33961781]; CCM2 (BioGRID) [PMID 33961781]; CD48 (BioGRID) [PMID 33961781]; CLEC2D (BioGRID) [PMID 33961781]; CTBP2 (BioGRID) [PMID 30585266]; DECR2 (BioGRID) [PMID 33961781]; DNASE1L1 (BioGRID) [PMID 33961781]; EFNA2 (BioGRID) [PMID 33961781]; ELOVL5 (BioGRID) [PMID 34079125]; ETV3 (BioGRID) [PMID 33961781]; GJD3 (BioGRID) [PMID 34079125]; GPR182 (BioGRID) [PMID 33961781]; HTN1 (BioGRID) [PMID 35271311]; JTB (BioGRID) [PMID 35271311]; KLK5 (BioGRID) [PMID 33961781]; KRAS (IntAct/BioGRID) [PMID 30194290, 30639242]; LAMP3 (BioGRID) [PMID 33961781].
GPR107 interacts with LNPEP (IntAct/BioGRID) [PMID 28514442]; LRIT3 (BioGRID) [PMID 33961781]; NAAA (BioGRID) [PMID 33961781]; NDUFA12 (IntAct/BioGRID) [PMID 28514442]; NEK7 (IntAct/BioGRID) [PMID 28514442]; NRAS (IntAct/BioGRID) [PMID 30194290]; NXPH1 (BioGRID) [PMID 33961781]; PRKCSH (BioGRID) [PMID 33961781]; PRSS22 (BioGRID) [PMID 33961781]; PXMP2 (BioGRID) [PMID 33961781]; QTRT1 (BioGRID) [PMID 33961781]; REEP5 (IntAct/BioGRID) [PMID 28514442]; S1PR4 (BioGRID) [PMID 33961781]; SCFD1 (BioGRID) [PMID 35271311]; SGCA (BioGRID) [PMID 33961781]; SLC25A4 (BioGRID) [PMID 33961781]; ST3GAL3 (BioGRID) [PMID 33961781]; SYAP1 (BioGRID) [PMID 35271311]; TGOLN2 (BioGRID) [PMID 35696571]; TMEM165 (BioGRID) [PMID 35271311]; TMEM17 (IntAct/BioGRID) [PMID 26638075]; TMEM216 (IntAct/BioGRID) [PMID 26638075]; TMEM230 (BioGRID) [PMID 35271311]; TRAF2 (IntAct/BioGRID) [PMID 28514442, 33961781]; TRIM67 (BioGRID) [PMID 36215168].
GPR107 interacts with TUBB2B (BioGRID) [PMID 33961781]; TVP23C (BioGRID) [PMID 33961781]; VPS35 (BioGRID) [PMID 35271311].